ATP-dependent histone chaperone activity
Rattus norvegicus, Gene Ontology annotations

Binding to and carrying a histone or a histone complex to unload or deposit it as a nucleosome, driven by ATP hydrolysis.

Identifier: GO:0140674
Parent terms: is a catalytic activity, acting on a protein; is a ATP-dependent chromatin remodeler activity; is a histone chaperone activity
Child terms with annotated genes: ATP-dependent H3-H4 histone complex chaperone activity (1)
Aspect: molecular function
Evidence codes: IEA electronic annotation; ISO sequence orthology

Genes annotated directly (2):
- Myd88 (MYD88, innate immune signal transduction adaptor): enables, IEA; ISO
- Smarcad1 (SNF2 related chromatin remodeling ATPase with DExD box 1): enables, IEA; ISO

Further genes annotated to more specific terms (1):
Daxx
